Compound: PD135126
Species: Homo sapiens
Database: Probes & Drugs

Targets (4):
- MGLL (monoglyceride lipase): covalent; biochemical pActivity 5.56
- FAAH (fatty acid amide hydrolase): covalent
- HSP90AA1 (heat shock protein 90 alpha family class A member 1): biochemical pActivity 5.79
- PF3D7_1443900: biochemical pActivity 6.43
